Organism: Homo sapiens
Source: DSigDB
Evidence: ChEMBL activity

Targets (1):
- CYP2C9 (cytochrome P450 family 2 subfamily C member 9): AC50 6309.57 nM; Potency 6309.6 nM

Compound: FR 139317
